# Bronchiectasis

Organism: Homo sapiens
Source: Harmonizome dataset DisGeNET Gene-Disease Associations
Set type: disease
Association: gene-disease associations curated from genetic association studies
Measurement: genetic association by data aggregation from genome-wide association and other genetic association studies

A bronchial disease that is a chronic inflammatory condition of one or more bronchi or bronchioles marked by dilatation and loss of elasticity of the walls resulting from damage to the airway wall leading to the formation of small sacs on the bronchial wall and impairment of cilia mobility in the lung. Inflammation of the bronchial wall increases mucus secretion which serves as a breeding ground for bacteria. Bronchiectasis is caused by repeated respiratory infections, immune deficiency disorders, hereditary disorders (cystic fibrosis or primary ciliary dyskinesia), mechanical factors (inhaled object or a lung tumor) or inhaling toxic substances. (Human Disease Ontology, DOID_9563)

Genes (184):
ABCA3, ADRB2, ALB, ARHGEF1, ATM, ATP11A, AVP, B2M, BACH2, BLM, BLNK, BTNL2, CA12, CALR, CAMP, CARMIL2, CCDC39, CCDC40, CCL17, CCL20, CCNO, CD19, CD79A, CD79B, CD81,
CD8A, CEL, CFAP298, CFAP300, CFI, CFTR, CR2, CRP, CTSB, CXCL12, CXCL8, CXCR4, DIAPH1, DNAAF1, DNAAF11, DNAAF19, DNAAF2, DNAAF3, DNAAF4, DNAAF5, DNAAF6, DNAH1, DNAH11, DNAH5, DNAH7,
DNAI1, DNAI2, DNAJB13, DNAL1, DNMT3B, DPP9, DRC1, DRC2, DRC4, DSP, ELANE, ELN, ENG, FAM13A, FCGR2A, FCGRT, FCN2, FLNB, FLVCR1, FOLH1, FOXJ1, FOXP3, G6PC3, GAS2L2, HLA-B,
HLA-C, HLA-DRB1, HYDIN, ICAM1, ICOS, IFNG, IGLL1, IL10, IL13, IL17A, IL18, IL1A, IL1B, IL21R, IL23A, IL6, IRF8, ISYNA1, JMJD6, LCN1, LGALS9, LRBA, LRRC56, LRRC8A, MBL2,
MCIDAS, MICA, MMP1, MMP8, MMP9, MPO, MS4A1, MUC2, MUC5AC, MUC5B, NBN, NFKB1, NFKB2, NHS, NME8, NOS2, NTM, NXF1, ODAD1, ODAD2, ODAD3, ODAD4, OFD1, PAEP, PARN,
PARP9, PCBD1, PDCD1, PGM3, PIK3CD, PIK3R1, PPARG, PREP, PRKCD, PRTN3, PTPN22, PZP, RASA1, RGMA, RGS6, RIPK1, RPGR, RSPH1, RSPH3, RSPH4A, RSPH9, RTEL1, SCNN1A, SCNN1B, SCNN1G,
SEC14L2, SERPINA1, SFTPA1, SFTPA2, SFTPC, SFTPD, SGCA, SLC26A9, SLC27A5, SLC29A3, SPAG1, STAT1, STAT3, STK36, STN1, TAP1, TAP2, TAPBP, TCF3, TERT, TGFB1, TIMP3, TLR2, TNF, TNFRSF13B,
TNFRSF13C, TNFRSF8, TNFSF12, TRAF3IP2, TRIM21, USO1, USP11, ZMYND10, ZNF341

Link: https://www.disgenet.org/browser/0/1/0/C0006267
